Organism: Homo sapiens
Source: Harmonizome dataset DISEASES Text-mining Gene-Disease Association Evidence Scores 2025 (part 1 of 2)
Set type: disease
Association: gene-disease associations from automated text-mining of biomedical literature
Measurement: association by text-mining

Genes (3423):
CRP, IL6, ACE2, TMPRSS2, TNF, ACE, CD4, IL1B, CD8A, IFNG, FURIN, IL10, REN, CXCL10, CXCL8, AGT, IL2, CCL2, IFNB1, F3, ALB, IL1A, CCL3, IL7, GPT,
IFNA1, OSTF1, IL17A, SH2D3A, F2, CTSL, CSF3, BSG, IL18, PPP1CA, IL4, CSF2, TLR7, NPPB, SH2D3C, VWF, DPP4, INS, TLR3, PF4, FCGR3A, AGTR1, CTRL, FCGR3B, TLR4,
CKM, CKMT2, CKMT1B, CKB, ERVW-1, IRF3, IFIH1, AGTR2, H1-1, NFKB1, IFNA2, NLRP3, CCL4, CD19, TNNI3, TGFB1, CCL5, H1-5, ISG15, ADAM17, NRP1, IL13, STAT1, CD38, IRF7,
IL5, AAK1, IFNAR1, OAS1, CXCL9, JAK1, IFITM3, MAVS, IL6R, PRSS57, MPO, CYP3A4, SERPINE1, GPT2, KNG1, ERVFRD-1, ERV3-1, SELP, IL15, IFNAR2, PLAT, CD27, IFNL1, JUN, MX1,
IL9, TLR2, CASP1, CLEC4M, TLR8, ICAM1, CD69, IL2RA, CCL7, MB, THBD, CTSS, STAT3, GZMB, MTOR, MYOM2, LZTFL1, TLR9, CTSB, CXCL1, SLC6A20, MYD88, IFIT1, CD40LG, PTPRC,
SLC6A19, IL33, STAT2, IFNA17, PF4V1, TMPRSS4, ELANE, ADAMTS13, ASZ1, PRF1, HLA-A, CCR5, BTK, CXCR3, LTF, CD274, KLRC1, SPECC1, MAS1L, MASP2, AKT1, NCAM1, OAS3, GAD2, CCR7,
TBK1, HLA-B, CD209, CGAS, CD68, PPIG, JAK2, VCAM1, OAS2, PLG, FCGR2A, PIK3C2A, C3, IFNA4, H2AC18, H2AC20, GSDMD, TYK2, IRF9, IFNA13, IL1RN, IFNA10, IL22, CXCL2, IFNA6,
IFNA5, IFNA7, IFNA14, IFNA21, IFNA8, CD28, HAVCR2, PIK3CG, IFNA16, PIK3CD, PIK3CA, ATP12A, PIK3CB, ATP4A, ITGAM, IL1R1, C5AR1, GAN, EIF2AK2, H1-2, CCL11, SIGLEC1, SERPINF2, ANPEP, IFITM1,
FOXP3, HIF1A, CLTRN, CD86, CCRL2, ITGAX, CCL8, CCR6, CXCL11, GAPDH, LAMP1, ERCC6, CXCR5, IFNL2, CXCR6, MBL2, H2BC21, DPP9, APOL1, CCR2, CCL20, HMGB1, CD163, FYCO1, NEFL,
IFI6, CTLA4, CASP3, PRSS2, PDCD1, PXDN, DHX58, PXDNL, PTGS2, IFIT3, LEP, RNASEL, HSPA5, SERPINC1, CAMP, APOE, SLC5A2, MOG, RSAD2, MMP9, CD40, IL7R, IFI27, CD80, IFIT2,
HP, SELE, ACTB, F8, APP, GNLY, TP53, ANGPT2, PRTN3, ITIH4, HLA-DRB1, HLA-C, ENOX2, IRF1, IDO1, TMPRSS11D, BST2, EGFR, SELL, TTR, FCGR1A, IFITM2, FCN1, HAMP, HMOX1,
SAA1, FN1, FOXJ1, CSF1, SERPINA1, TNFRSF1A, CYP2D6, NFKBIA, GCG, TNFRSF9, PPP6R3, SFTPD, AGER, APOH, TBL1X, PADI4, CEACAM8, SAA2, CCR9, ENG, IFNL3, GAK, TFPI, CXCR4, SIGMAR1,
PIKFYVE, TRAF3, TBX21, B3GAT1, PPARG, LTA, LCN2, IL16, SDC1, OXT, BDNF, CD44, CYBB, FGF7, CD63, MME, KRT18, TFRC, ACKR2, MUC1, F10, LAG3, CXCL5, ITGA2B, P2RY12,
S100A12, FCGRT, PECAM1, PTMA, BCL2, ENDOU, NFE2L2, AXL, CD34, MUC5B, NR3C1, CTRB1, CTRB2, LY6E, TOMM70, LOC102723407, POMC, NR3C2, FAM3B, SERPING1, AIM2, MX2, IFNLR1, RPP30, TLR1,
SIRT1, KCNH2, TNNT2, ADIPOQ, ERBB2, IFI44L, EGF, XCR1, CXCR2, H1-3, IL3, TMPRSS11A, TIGIT, P4HB, H3C12, MRC1, GZMA, C4A, FOS, BCR, FGF2, SFTPC, OASL, ESR1, CTSG,
SCARB1, FAS, MUC5AC, EPO, EDN1, H3-3B, MAPK3, H3-4, C1S, GLP1R, IGF1, CYP1A2, HGF, TRAF6, H3-5, TNFRSF4, CDR2, KLRC2, BDKRB1, H3C13, CD9, CXCL12, NT5E, CASP8, NOS3,
CYP2C9, SRC, MAPT, HSP90AA1, SELPLG, CR2, CCR1, CXCL16, PPP1CB, IFNE, GPX3, LGALS3, TLR5, TMEM11, CX3CL1, CX3CR1, ISG20, ITGB3, FASLG, IKBKG, CYP2C19, TNFSF13B, JAK3, ABCB1, CD81,
NKRF, CDH5, ANGPT1, ENTPD1, KLRK1, HLA-E, NELFCD, FCGR2B, AR, IL10RB, DNAH8, CFTR, TMEM41B, ENPEP, SYK, ARRB1, B2M, THPO, MASP1, MMEL1, CXCL3, ITGAE, ICOS, F7, IDO2,
HSP90AB1, G6PD, TECR, GC, SCGB1A1, RIPK1, RELA, IRAK1, TRIM25, TPCN2, CXCL13, MYC, GPX2, KLRD1, CWC15, GPX7, KLRB1, GPX6, MYH14, TIMP1, APOA1, TJP1, SNCA, ITGA4, PCSK9,
GPX5, GPX8, GP1BA, IFNK, GLS, FGF10, ADAR, GLS2, ARG1, IFI44, IL17F, TICAM1, TREM1, ZC3HAV1, PLAU, IKBKE, C5, ICAM3, PPBP, SOCS3, RIPK3, TLR6, RRM2, CTNNB1, IL3RA,
KLKB1, CD24, GZMK, PTGIS, DEFB4A, DNASE1, HLA-DQB1, CST3, TRIM21, TNFSF10, MLKL, PIK3C3, CD36, FGF4, TYRP1, DUSP5, ASGR1, MAPK1, H6PD, F2R, UNC93B1, FGF9, CD55, AHR, FGF18,
NKG7, HLA-DRA, BCL6, C1R, MMP8, FGF16, POLI, FGF6, GDF15, AVP, HMGCR, FGF20, CCL17, FGF8, FGF5, FGF22, FGF17, KREMEN1, DUSP1, DHODH, KLRG1, FGF3, IL6ST, PTX3, PROCR,
MAF, G3BP1, ARMC1, SOCS1, APOB, CXCR1, TXNDC9, AASS, MAPK14, RADX, IFNGR1, CYCS, IL37, SMPD1, CD1C, OCLN, GPKOW, FUT4, CD74, CD46, SCARB2, PPIA, PSMD5, CH25H, C3AR1,
SPP1, GOLPH3, AMH, CD200, MAS1, NT5C, HSPA4, HLA-DQA1, ADM, CLEC7A, RETN, TMBIM4, NOD2, MC3R, MAPK8, CYP2C8, NLRP1, CRH, HAVCR1, LGALS9, CHAD, SFTPB, KEAP1, NLRC4, CYP27B1,
PARP9, PIGR, LYZ, MS4A1, STUB1, APLN, HLA-DPB1, AIF1, CD83, AREG, IKBKB, IFNGR2, TMEM37, REL, CD177, ADA, TNFRSF1B, IL1R2, PTH, CMA1, FGF13, CXCL6, BAX, NPPA, RHOA,
USP18, CCL19, ANO6, BECN1, IFI16, PTGS1, TSLP, CD33, BDKRB2, THY1, GATA3, CFB, ITGB1, MMP2, IL32, IRAK4, SELENOP, PCSK5, IRF5, NGF, IL4R, ANXA5, CREM, CARD16, STAT5B,
STAT5A, TAC1, NCR1, XAF1, EPRS1, FUT2, PYCARD, HLA-DPA1, GHRL, CLEC4G, GP6, ARRB2, CD3E, KIT, CCR3, HPN, CLDN5, VPS39, CAV1, RAB7A, IL17RA, S100B, SUCO, JCHAIN, TPO,
PGF, ATM, ORM1, HBD, CALM3, MS4A2, A2M, CDH1, TREM2, TG, IL11, KLK3, EPCAM, CCL22, THBS1, CREB1, MPPE1, TMPRSS13, PRL, CD47, SERPINA3, IFI35, VIM, LY96, SMAD3,
ACHE, SST, RETNLB, CD276, HBB, HLA-G, ITGB2, ANXA1, CPB2, CD5, PCSK1N, GFAP, C4B, SLC3A1, PPARA, FGB, MMP1, GSK3B, EEF1A1, C1QA, SFTPA1, FCAR, CFH, MMP3, F11,
TYR, STAG1, TNFRSF17, MKI67, CXCL17, GSR, CEACAM1, PDE4A, GSDMA, NOS2, BCHE, PPARGC1A, TSPO, NOTCH1, EDNRA, PARP1, GZMH, CCL13, TGFA, IGLL5, SLCO6A1, CCL3L1, ABCB4, FGG, ELN,
ALK, LOX, TNFAIP6, CTSC, HLA-DQA2, OXCT1, TEK, ADAM10, GP2, MAOB, TRPV1, IL18BP, CD59, ATP6AP1, C1QB, FGD1, LBR, SLC2A1, TNFSF14, POTEF, EID1, AMY1B, IL38, STAT6, A1BG,
TNFSF11, XDH, MAOA, LBP, IMPDH2, KDR, CLEC1B, LGI1, XCL1, CCK, F11R, NCR3, FOXP4, FLT1, GTPBP1, CFP, CHI3L1, CD8B, PLA2G2A, CCL27, TXN, PARP14, GPX4, HDAC9, ORM2,
LDLR, FCER1G, ADRB2, CES1, NFKB2, CACNA1A, XBP1, SERPINA6, TCF15, DICER1, IRF8, CHUK, MAGEH1, FHDC1, NPC1, BCL2L1, NUP98, LIM2, KRT5, SULT1A3, NRL, CD6, CCL26, EDNRB, CALML5,
CD3D, CD79A, TCF20, FTH1, CASP9, CADM1, CALML3, CANX, IL18R1, FABP4, PNMA3, CISH, CNTNAP2, PTEN, S1PR1, ATG5, CALML4, HCFC2, PRDM1, CSF1R, CALML6, LARP1, INSM2, CD2, IRF4,
GBP1, HERC5, NOX4, XPO1, F9, PKM, SIRPA, RHD, KLK15, HAS2, ITK, APOBEC3G, TANK, PDE5A, SERPINF1, MZB1, ABL1, TIPARP, PRCP, FGA, CYP2R1, FGD3, RBM8A, SULT1A4, ERN1,
CCL23, PSEN2, ALDH18A1, RELB, BRD4, SENP7, COL1A1, ANXA2, SLAMF1, HDAC2, TIRAP, EIF2AK3, KRAS, GSN, ABCB11, P2RX7, PCSK7, TLR10, TTN, IL2RG, APOM, CD82, TNFAIP3, TSG101, STING1,
MEFV, SLCO1B1, ZNF77, HLA-DRB5, CEACAM5, EOMES, FLT3LG, CCL18, NAALADL1, BOK, BRAF, CP, NAMPT, DEFA1B, ESM1, ALOX5, SERPIND1, LCK, GYPA, PSMA7, EPSTI1, SLC2A4, CLCN2, VTN, DEFB4B,
FBL, GNRH1, IFIT5, ARG2, GLB1, MGAM, PDGFRB, TCF7, HEBP2, FCRL5, PAEP, CCL25, RRM1, MUSK, KCNN3, ORAI1, KITLG, SPI1, H1-4, MMP7, MPL, KCNA3, SDCBP, IL33R, AIRE,
GBP5, ITGAL, SMAD2, INSR, PDPN, MAPRE3, CCL4L2, PRKACA, MERTK, CCN2, MBP, CD52, EGR1, SQSTM1, CBS, ZBP1, DDX60, BRD2, IRAK3, NFE2, DEFB1, OLR1, GSTM1, SLC6A4, UGT2A1,
CALR, FABP2, CLU, TRAT1, CDKN2A, CDCA7L, PLP2, PRKACB, RPS5, PRKACG, BRCA1, ACKR1, NQO1, NR1I2, MIF, OSM, CD226, CD22, PI3, ALDH7A1, C1QC, OPRM1, SI, TBP, SFTPA2,
HAO1, OPTN, RNASE2, AP2M1, SH3BP5, DEFA5, CCL21, CLDN1, ZYG11B, SOX3, CYP2B6, LAP3, MRGPRD, FPR1, CYP24A1, CCL24, FOXO1, MOV10, UCHL1, NOD1, CEL, CD244, PLAUR, ADORA2A, ESR2,
TXNIP, PROS1, CLDN7, AMBP, SLPI, CEBPB, EIF4E, KIR3DL1, MMP10, TNFRSF8, G3BP2, PLA2G4A, PDGFB, LIF, FADD, FCN3, ADGRL3, ATF6, PON1, LGALS9B, TRIM22, PARP12, TNFSF15, LGALS9C, MMP12,
CLEC5A, CD160, TMEM106B, HPSE, FOLH1, TMC6, CLEC4C, IL10RA, CTTNBP2, DHX9, GJA1, TRPA1, RAB5A, AMY2A, GSDME, GP9, IL31, CCL1, ALPI, AGO2, SLC26A5, NR1H4, HRH2, ID3, BACE1,
MCU, CALCR, LPL, ULK1, FOXO3, NPTXR, PANX1, SERPINA5, SP3, LGALSL, HCN4, IL5RA, CDK4, KIR2DL1, KLF2, ST14, CLEC10A, DEFA4, ENO2, TTYH2, CTSA, KPNA2, NPY, SREBF2, IRF2,
AGFG1, AMY2B, ZUP1, ATF3, SAA4, APOA2, HSPA1B, FCN2, MRPL58, FCER1A, FLT3, CCHCR1, ABCG2, AFP, C4BPA, ANK1, APOBEC3A, LYN, CHIT1, TOX, STAT4, XIAP, LVRN, CD79B, ADK,
SIGLEC10, PDCD1LG2, DUOX1, SOX2, PROC, EIF2S1, CD247, IL19, SAMHD1, AZU1, NUCB1, CYP1A1, PTGDR2, FKBP5, PGR, PTAFR, IL25, SOD1, CDC42, GAS6, HSPA1A, HPRT1, HSH2D, PLSCR1, DDX1,
MTHFR, SREBF1, SERPINB2, TRIM5, IL17C, ALPL, MGP, CSF2RA, TPK1, SENP3, FFAR2, EIF4A1, MSTN, GYPC, ACOD1, CCND1, NTSR1, BTNL2, DDX3X, TGFB2, CD1D, IFNW1, TNFSF12, ALPP, CMPK2,
CDKN1A, AOC3, TNFRSF10A, CNR1, HSPA8, PPIB, MFGE8, LDHA, CLEC9A, TRPV4, IRS1, PLIN2, FGF21, EIF4A2, CDK1, GATA2, RAG1, SOD2, RPS6KB1, NLRC5, CYP3A5, MAPK13, MAP1LC3B, ALPG, DEFA1,
VCAN, GPR183, DEFA3, PRKG1, SHFL, PLA2G2D, IFI30, RAVER1, RRAD, RPS21, UGT2A2, NLRP12, TGM2, SPHK1, PLA2G10, TIMP2, PABPC1, IL26, VDAC1, UBAC1, FPR2, FNDC5, HSPB3, DEFB103A, CTSD,
AASDHPPT, MDM2, HSPD1, HCRT, GNPTAB, IGLL1, C8A, TDO2, HSP90B1, ABL2, IGFBP7, PTGDR, DTX3L, CHTOP, TYRO3, METTL3, DNMT1, ATG7, CAGE1, S100A10, KRT8, NEK7, MAPK12, DROSHA, MYCBP2,
PRKCA, OXTR, TFEB, KIR2DL3, CLEC4E, CYP19A1, NCR2, SCN5A, CD7, CYP51A1, DUOX2, TOP2A, ABCA1, IL2RB, ITGA1, NOX1, LY86, AICDA, EP300, COLEC11, F5, H4C6, TCF3, SENP6, TERT,
TFDP3, KLF4, NFKBIZ, TBX1, F12, CD101, CD3G, ITGA2, PHGDH, DHX15, CIITA, STX17, SERPINB1, COMT, SOD3, OSCAR, BIN1, SPN, FGF23, EFS, CASP5, ACR, PLCG2, TAB1, IGF1R,
PREP, OMP, CSNK2A2, NCOR2, ACKR4, FTL, NR4A1, TCP11, KLRF1, TARDBP, CCL15, TNFSF4, SCGB3A2, CDH17, FGD4, PINK1, CSF3R, GOLGA7, NUCLEOLIN, VIP, DDC, AQP5, ATG16L1, CNTN5, BMP4,
S100A9, FTO, PRSS1, AHSG, GCAT, C5AR2, EPAS1, TMEM97, TAC4, TET2, SIRT3, NTRK1, GOT2, CLEC6A, CEBPA, SNAP29, ALOX15, SLCO1B3, GUSB, SUMO1, STMN1, SPTLC1, HCFC1, CD70, IL21,
TNXB, TNFRSF13B, SELENOK, CD200R1, CETP, TOP1, TSC22D3, SPHK2, IL12RB1, ITLN1, VAMP8, IL15RA, SLC22A8, KLK6, EEA1, PDGFRA, SIGLEC9, NCF1, BTLA, S100A1, HBA2, BATF, MAPKAPK2, RORA, CLEC11A,
APCS, TNFSF13, PNMA2, MCAM, FYB1, CASP4, PPP3R1, SNX27, DRD2, THOP1, AMPH, HFE, CARD9, CYP2E1, TNFRSF13C, LILRB1, PDYN, MAPK11, NPM1, RNASE3, PCSK1, KIR2DL4, RORC, VEGFD, LGALS3BP,
LYVE1, HAGH, IRAK2, DPP10, LY75, RAB11A, HNRNPA1, TRADD, APOD, TXNL4B, ITIH3, S100A4, LY75-CD302, NQO2, ZDHHC5, NSF, FKBP7, HOPX, NDUFA9, LILRA4, CYP2C18, POSTN, GDNF, LRP2, S100A6,
APOBEC1, DPP6, RAG2, CERT1, TMEM65, RUNX1, MCL1, ST6GAL1, ICAM2, SLC35A2, MDK, NTS, HLA-DMA, ANXA8, CCR10, SRSF1, DHFR, HPX, CDK2, PNLIP, LPA, CNDP2, TRIM31, ASPG, SLC6A3,
POU5F1, ATG14, TNFRSF18, COL3A1, LDLRAD3, SKP2, F13A1, RCHY1, CYP11B1, PLA2R1, NUBP2, HPSE2, XCL2, NASP, APOC1, ABCA3, AOX1, WARS1, BCL2L11, RANBP2, ATP7A, SLC30A10, CRX, DUSP12, PFAS,
MTR, SIGLEC5, UQCRFS1, DNMT3A, COL1A2, LPP, CFI, SHBG, EIF4G1, RAB27A, HBA1, UNC13D, UGT1A6, PVR, AQP3, VEZF1, GBP2, PPRC1, PTGER4, CPN1, BGLAP, BACE2, NR0B2, ZNF683, MUC4,
TMPRSS15, ESPN, TNFRSF14, SLC1A5, RO60, TPPP3, RPS3, CPA3, CA4, BIRC5, SLAMF7, TNFRSF10B, TGFBR2, FGD6, APOC3, SERPINA10, PIWIL4, SERPINA4, SLC30A8, AGRN, CRHR1, PTGES2, MT1E, SMAD4, CR1,
BACH2, TMPRSS11E, FYN, LEF1, LRP1, BAG6, BMP2K, TGFB3, APOBEC3C, DDX56, EZH2, NPR1, KRT19, NXF1, EGLN1, UGT1A4, TYROBP, CYP27A1, LTA4H, KLF6, MCIDAS, NLRX1, KCNH1, IDH1, PI16,
NRP2, ZC3H12A, DLG4, DBT, SHPK, PYY, PTGES, SOX9, CASP14, CKAP4, FOSB, SHH, TGFBR1, CD300C, BTN1A1, SELENOS, KPNA1, KRT17, RAD51, LDHC, BRCA2, RNGTT, LAMP2, LILRB2, UGT1A7,
CES2, NDUFAF3, NLRP6, TSHR, RET, RNF41, SMN1, ELAVL1, ARSD, CD300E, CD48, DST, STXBP2, PIWIL1, PCNA, STIM1, IL34, HRG, B3GNT3, TOLLIP, SAA2-SAA4, RASA4, CD84, FGD5, IL36G,
SLC10A1, STX11, PTPN11, CUL2, MRGPRX2, UGT1A1, RYR2, FCER2, SEC61A1, SLCO1A2, KRT7, ECE1, NKX2-1, MSR1, PRSS3, CHIA, SLC5A1, FGR, APLNR, DMD, PLK1, CXADR, INHA, LMNA, PLA2G7,
NPIPA1, LEPR, LAIR1, CST7, DNASE1L3, TAB2, TRIM28, S100A8, UGT1A8, ENO1, RIPK2, VAV1, SUB1, ZAP70, ATG12, PTPRN, TH, SPIB, RBFOX3, ATP11A, DNM1L, KLK1, CDIPT, P2RY1, BCL3,
FASN, SLC47A1, SNAI1, LGALS1, LRG1, LRRK2, CPA4, CHMP2A, NINL, PSMB9, SPDL1, YY1, AVPR1B, PI4KB, NOG, C4BPB, PARP10, ALCAM, FGL2, UGT1A10, MAP2K1, OLFM4, EPHX2, BLK, EEF2,
C8G, PDE6B, CFHR1, FAM107B, VKORC1, HLA-F, CASP7, CXCL14, ZNF79, HTR1A, DDX21, HERC6, CCL14, SCAF1, ATP6V1A, SIAE, KDM5B, ARL8B, GH1, LTB4R, RPTOR, FFAR3, FDFT1, UPF1, HBEGF,
CD207, NAAA, CLOCK, KL, VSIG4, SHC1, CD300LF, ALG11, TNFRSF11B, DDIT4, CLEC4D, LGALS8, LOC102723996, TCHH, GBP4, LUM, LILRB4, GIP, CTSK, TFF3, SLC40A1, ATP6AP2, ARF6, PRKN, SLC26A3,
HNRNPA2B1, PAF1, HCK, HNF4A, SLC25A18, ITGA5, MMP13, FOLR2, SLC4A10, IGFBP3, SPINT2, HTR2A, PAX5, DOCK2, GP5, KIR3DL2, MAFB, ADCY10, NOTCH3, TNFRSF25, CEBPD, GBP3, IL24, SH2D1A, MAP3K7

Set: COVID-19
